# tRNA-guanosine(34) queuine transglycosylase activity

Organism: Canis lupus familiaris
Source: Gene Ontology annotations
Aspect: molecular function
Evidence codes: IEA electronic annotation

Catalysis of the reaction: guanosine34 in tRNA + queuine = guanine + queuosine34 in tRNA.

Genes annotated directly (3):
- QNG1 (Q-nucleotide N-glycosylase 1): enables, IEA
- QTRT1 (queuine tRNA-ribosyltransferase catalytic subunit 1): enables, IEA
- QTRT2 (queuine tRNA-ribosyltransferase accessory subunit 2): enables, IEA

Identifier: GO:0008479
Synonyms: eTGT; queuine tRNA-ribosyltransferase; queuine(34) transfer ribonucleate ribosyltransferase; tRNA-guanosine(34) queuine transglycosylase
Parent terms: is a pentosyltransferase activity; is a catalytic activity, acting on a tRNA
